Organism: Rattus norvegicus
Source: Rat Genome Database disease ontology annotations
Evidence codes: ISO sequence orthology

Genes annotated directly (4):
- Il6st (interleukin 6 cytokine family signal transducer): ISO from ClinVar PMID:17576681
- Elp1 (elongator acetyltransferase complex subunit 1): ISO from ClinVar PMID:25741868
- Tpsab1 (tryptase alpha/beta 1): ISO from CTD PMID:27749843
- Col4a1 (collagen type IV alpha 1 chain): ISO from ClinVar

Further genes annotated to more specific terms (49):
Coq2, mt-Nd2, Hspa5, Atxn7, Vac14, Slc6a6, Oprd1, Nhsl2, Klk6, Mt3, Atp2b3, Snca, Ryr1, Gdnf, Slc6a2, Gnb3, Pde10a, Fas, Aptx, Phka1, Ambra1, Mir96, Igf2, Pdia3, Cyb561,
Kmt2d, Dbh, Gnas, Rtl9, Nup62, Amer1, Vcp, Hspa8, Tbp, Pomt2, Nqo1, Tsen54, Atxn2, Atp5f1b, Hyou1, Nppb, Avp, Slc1a1, Abcb1a, Casq2, P4hb, Mapt, Oprm1, Hmox1

Disease: Primary Dysautonomias
Disorders of the AUTONOMIC NERVOUS SYSTEM occurring as a primary condition. Manifestations can involve any or all body systems but commonly affect the BLOOD PRESSURE and HEART RATE.
Identifier: DOID:9003171
Synonyms: dysautonomia; dysautonomias; primary dysautonomia
Parent terms: is a autonomic nervous system disease
Child terms with annotated genes: familial dysautonomia (1); multiple system atrophy (36); Orthostatic Intolerance (15)
